Organism: Mus musculus
Source: Enrichr library ENCODE TF ChIP-seq 2015
Set type: target genes near binding peaks of a transcription factor in ChIP experiments
Resource: http://genome.ucsc.edu/ENCODE/downloads.html

Genes (1824):
1110004F10Rik, 1110006O24Rik, 1110020A21Rik, 1110059E24Rik, 1600012H06Rik, 1600014C23Rik, 1600020E01Rik, 1600023N17Rik, 1700003G18Rik, 1700008J07Rik, 1700008O03Rik, 1700052K11Rik, 1700096K18Rik, 1700102H20Rik, 1700113A16Rik, 1700122O11Rik, 1810009A15Rik, 1810010H24Rik, 1810012K16Rik, 1810024B03Rik, 2010003K11Rik, 2010320M18Rik, 2500004C02Rik, 2810029C07Rik, 2810454H06Rik,
3110056K07Rik, 4732416N19Rik, 4833439L19Rik, 4930434J06Rik, 4930483J18Rik, 4930513N10Rik, 4930539J05Rik, 4930552P12Rik, 4930577N17Rik, 4930579K19Rik, 4931440J10Rik, 4932412D23Rik, 4933404O12Rik, 4933405L10Rik, 4933408J17Rik, 5033406O09Rik, 5430416N02Rik, 5730408K05Rik, 5830454E08Rik, 6330418K02Rik, 6430571L13Rik, 6530411M01Rik, 9330020H09Rik, 9530027J09Rik, A230056J06Rik,
A230072E10Rik, A430035B10Rik, Aars1, Abat, Abcb7, Abcb8, Abcc6, Abcg4, Abhd17b, Abhd18, Abhd2, Abhd8, Abi1, Abl1, Abracl, Acadsb, Acap1, Acap3, Aco2, Acot13, Acot8, Acox3, Acsf2, Acsl1, Actb,
Actn1, Acvr2b, Acyp1, Adamts10, Adamts3, Adamts6, Adck5, Adcy6, Adnp, Adrb2, ADSS, Aff4, Afg2a, Aga, Agbl3, Agl, Agpat1, Ahctf1, AI413582, Aifm1, Aip, Airim, Airn, Ajm1, Akap1,
Akap11, Akap8l, Akr1e1, Aktip, Albfm1, Alg12, Alkbh7, Amh, Amz1, Anapc5, Ankfy1, Ankhd1, Ankrd13c, Ankrd16, Ankrd49, Ankrd54, Anks1, Anp32a, Antkmt, Ap1g1, Ap2a1, Ap2s1, Apbb3, Aplp2, Aptx,
Araf, Arf3, Arhgap19, Arhgap27, Arhgap30, Arhgap35, Arhgap45, Arhgap9, Arhgef9, Arid3a, Arid4a, Arl13b, Arl6ip1, Arl6ip4, Arl6ip6, Armc1, Arpc5l, Asb3, Asb7, Asic3, Asph, Asxl1, Atat1, Atf2, Atf4,
Atf5, Atf6b, Atf7, Atg10, Atg9b, Atp2c1, Atp5f1b, Atp5f1c, Atp5f1e, Atp5mc1, Atp5pb, Atp6ap1, Atp6v0a2, Atp6v0c, Atp6v0c-ps2, Atp6v0e, Atp6v1e1, Atp6v1e2, Atp6v1g2, Atpsckmt, Atraid, Atrx, Atxn10, Atxn2l, AU040320,
AV039307, AV051173, B130034C11Rik, B230219D22Rik, B2m, B3galt4, B3gnt6, B4galt7, B930059L03Rik, Bace1, Bak1, Banp, BB283400, BC003331, BC004004, BC016423, BC018242, BC021767, BC025920, BC029722, BC031181, BC031361, BC037034, BC037704, BC049715,
BC051142, BC051226, BC065397, Bcas3, Bcat2, Bckdk, Bcl11a, Bcl2, Bclaf1, Bivm, Bmal1, Bmi1, Bnip1, Bod1, Bpgm, Brca1, Brd2, Brf1, Bricd5, Brpf3, Bsdc1, Btbd10, Btbd8, Btn2a2, Btrc,
Bub1b, Bzw1, C030016D13Rik, C030018K13Rik, Cab39l, Cabin1, Cables2, Cacybp, Cahm, Calm2, Camk2g, Camta1, Cand1, Canx, Capg, Carmil1, Castor2, Catsperd, Cbl, Cbs, Cbx7, Ccar2, Ccdc146, Ccdc61, Ccdc62,
Ccdc66, Ccdc71, Ccdc97, Ccdc9b, Ccl25, Ccnb1, Ccnk, Ccnl2, Ccnt1, Cct5, Cct6a, Cct8, Ccz1, Cd24a, Cd2ap, Cd2bp2, Cd68, Cd74, Cdc20, Cdc23, Cdc25c, Cdc26, Cdc42se2, Cdc45, Cdc5l,
Cdca2, Cdca3, Cdca8, Cdk12, Cdk2ap1, Cdk2ap2, Cdnf, Cdr2, Cenpa, Cenpt, Cep350, Cep41, Cep68, Cers1, Cetn3, Cfap70, Cggbp1, Chac2, Chaf1a, Chaserr, Chchd2l2, Chchd3, Chchd6, Chchd7, Chd3,
Chd6, Chfr, Chic2, Chlsn, Chmp1a, Chmp2a, Chmp4b, Chst12, Chtf18, Chuk, Churc1, Ciao1, Ciapin1, Cimip2a, Cip2a, Cirsr, Cks1b, Clec11a, Clic1, Clp1, Clpp, Clptm1, Clstn3, Cltc, Cluh,
Cnnm2, Cnot1, Cnot2, Cnot3, Cnot6l, Cnpy2, Cntrob, Cog3, Col20a1, Col5a3, Commd10, Commd3, Comtd1, Copb2, Cops3, Copz1, Coq6, Coq7, Coq9, Cox11, Cox14, Cox20, Cox4i1, Cox7b, Coxfa4l2,
Cpt1c, Cramp1, Crebl2, Crebrf, Crebzf, Creld2, Crtc2, Cry2, Cryzl1, Csde1, Cse1l, Csk, Csnk1g1, Csnk2b, Cst3, Ctps2, Ctxn1, Cul3, Cul4a, Cul5, Cul7, Cuta, Cwc15, Cwc22, Cyb561d2,
Cyb5a, Cyb5d1, Cyc1, Cyp2u1, Cyp4f18, Cyp4f41-ps, D030040B21Rik, D030047H15Rik, D130043K22Rik, D17H6S53E, D330023K18Rik, D330050I16Rik, D5Ertd605e, Dapk3, Dars1, Daxx, Dbp, Dbr1, Dcaf11, Dcaf15, Dcaf17, Dcaf6, Dcaf7, Dcaf8, Dctn2,
Ddah2, Ddhd2, Ddr1, Ddx19b, Ddx20, Ddx3x, Dedd, Dennd1c, Dennd6b, Denr, Derl2, Dffa, Dgke, Dgkz, Dguok, Cit, Dhx33, Dhx57, Dhx58, Dhx9, Dis3, Dkkl1, Dmpk, Dmxl1, Dnaaf5,
Dnah6, Dnajb14, Dnajb4, Dnajc12, Dnajc27, Dnm2, Dohh, Dolpp1, Dpcd, Dpm2, Dpp9, Dpy19l1, Drc10, Drc3, Drc4, Dus3l, Dync1h1, Dyrk3, Dzip3, E130317F20Rik, E2f3, Eaf2, Eda, Edrf1, Ehbp1,
Ehd1, Eif1, Eif2ak2, Eif2ak3, Eif3j1, Eif3j2, Eif3m, Eif4a1, Eif4a3, Eif4ebp3, Eif5, Eif5b, Elavl1, Elf1, Ell, Elmo3, Eloc, Elp4, Emc8, Eme2, Emilin1, Eml5, Enkd1, Eno2, Enox2,
Enpp5, Ensa, Entrep3, Eny2, Epb41l4aos, Epor, Ercc5, Ercc6l2, Ercc8, Ergic1, Ergic2, Erh, Eri3, Erlec1, Erp29, Etf1, Erf, Etfa, Etohd2, Etv5, Evi5l, Exo5, Exoc8, Exosc10, Ezh2, F2,
F8, Fadd, Fads3, Fam117a, Fam120a, Fam120aos, Fam120c, Fam161b, Fam185a, Fam204a, Fam72a, Fam76a, Fancc, Fancg, Fbh1, Fbxl20, Fbxo11, Fbxo36, Fbxw11, Fdft1, Fdxr, Fgf11, Fgfr1op2, Fkbp8, Fkbpl,
Flad1, Flnc, Foxh1, Foxred1, Foxred2, Frs2, Fth1, Ftl1, Fubp1, Fundc2, Fut7, Fv1, Fyco1, G3bp1, Gadd45g, Gapvd1, Gas5, Gata1, Gatad2a, Gba2, Gbf1, Gcn1, Gdf1, Gdi2, Get4,
Gfer, Gga1, Gga3, Ggn, Ggnbp2, Ghitm, Gla, Glcci1, Glo1, Glrx5, Gm10649, Gm10778, Gm10804, Gm11110, Gm14325, Gm15408, Gm15545, Gm15708, Gm15772, Gm15850, Gm17762, Gm17801, Gm1976, Gm2011, Gm20337,
Gm20605, Gm20756, Gm6034, Gm7367, Gmppa, Gng13, Gnl1, Golm2, Golph3l, Got1, Gpank1, Gpatch3, Gpbp1, Gpr107, Gpr108, Gpr19, Gps2, Gpsm3, Grb2, Grcc10, Grik5, Grin3b, Grina, Grk2, Grk4,
Grk6, Grm4, Grpel1, Gsk3b, Gspt1, Gstt1, Gtpbp1, Gtpbp2, Gtpbp3, Gys1, H13, H1f8, H2-Aa, H2-Ab1, H2-D1, H2-DMa, H2-DMb1, H2-DMb2, H2-Eb1, H2-K1, H2-L, H2-M3, H2-Ob, H2-Q10, H2-Q4,
H2-Q5, H2-Q6, H2-Q7, H2-Q8, H2-Q9, H2-T10, H2-T11-ps, H2-T22, H2-T23, H2-T24, H2aj, H3f3b, Haspin, Haus1, Haus5, Hbp1, Hcfc1r1, Hdac6, Hdac8, Hdgfl2, Hdc, Hells, Hemk1, Herc1, Hic2,
Hikeshi, Hip1, Hira, Hltf, Hmbox1, Hmg20a, Hmga1, Hmga1b, Hmgn5, Hmmr, Hnrnpc, Hnrnph2, Hnrnph3, Hnrnpk, Hnrnpl, Hnrnpll, Hnrnpul2, Hoxc5, Hp1bp3, Hsbp1, Hsd17b11, Hsd17b8, Hsp90ab1, Hspa14, Hspa2,
Hspa4, Hspa5, Huwe1, Hyls1, Hyou1, Hypk, Icam1, Icmt, Icosl, Idh3g, Idua, Ifi35, Ift140, Ift20, Ift46, Ift74, Ift80, Igbp1, Ikzf5, Il11, Il3ra, Il4i1b, Immp1l, Immt, Inhca,
Ino80, Inppl1, Ints13, Ints6, Ints9, Ip6k1, Ireb2, Irf2bpl, Isca1, Isoc2b, Itgal, Itm2b, Itm2c, Itpka, Itprid2, Itsn1, Ivd, Jade2, Jmjd8, Josd1, Josd2, Jpt1, Jpt2, Jtb, Junb,
Jup, Kank3, Kansl2, Kat6b, Kat8, Katnb1, Kazald1, Kcnab3, Elk1, Kcnq1ot1, Kcp, Kctd11, Kctd20, Kctd5, Kctd7, Kctd9, Kdm3a, Kdm4a, Kdm4b, Kdm4d, Rbp2, Kdm5c, Kdm6a, Kdm6b, Khsrp,
Kidins220, Kif14, Kif1b, Kif21b, Kif24, Kifc3, Kin, Klc4, Klf7, Klhdc3, Klhdc8b, Klhl15, Klhl22, Klhl28, Kmt5c, Kpna2, Kpnb1, Kptn, Lage3, Lalba, Lamp1, Lamtor4, Laptm4a, Larp4b, Lasp1,
Lclat1, Lcmt2, Ldb1, Ldhal6b, Lekr1, Leng8, Limd2, Lin7b, Lin7c, Lins1, Lmln, Lmntd2, Lnx2, LOC100504703, LOC666331, Lonp1, Lpxn, Lrch4, Lrmda, Lrpap1, Lrrc28, Lrrc73, Lrrn3, Lrsam1, Lsm14a,
Lsm3, Lst1, Luc7l2, Lyn, Lyrm7, Mad1l1, Maea, Maf1, Mafg, Maip1, Mak16, Man2a1, Manf, Map2k2, Map3k11, Map3k7, Mapda, Mapk14, Mapkap1, Mapkapk2, Marchf7, Mark3, Matr3, Mau2, Pcm1,
Mbip, Mboat2, Mbtd1, Mbtps1, Mccc2, Mdh2, Mea1, Med1, Med19, Med22, Med24, Med29, Mettl13, Mettl16, Mettl17, Mettl28, Mettl8, Mex3a, Mex3d, Mfn2, Mfsd11, Mfsd8, Mia, Micos10, Micu2,
Micu3, Mid1ip1, Mier3, Miga2, Miip, Mir106b, Mir142, Mir1945, Mir219a-1, Mir22, Mir22hg, Mir25, Mir3069, Mir3077, Mir3082, Mir3091, Mir3100, Mir3112, Mir328, Mir503hg, Mir5121, Mir5133, Mir5136, Mir677, Mir93,
Mirlet7b, Mirlet7c-2, Mis12, Mllt1, Mllt6, Mmp17, Mms22l, Mob1a, Mob1b, Morf4l1, Morf4l2, Morn2, Mospd3, Mpc2, Mphosph6, Mphosph8, Mpv17l2, Mr1, Mre11a, Mroh1, Mrpl14, Mrpl2, Mrpl22, Mrpl34, Mrpl37,
Mrpl40, Mrpl43, Mrpl48, Mrpl57, Mrps14, Mrps22, Mrps30, Mrps34, Mrps6, Mrps7, Mrtfa, Mrtfb, Msh4, Msh5, Msl3, Msn, Msrb2, Mta3, Mtag2, Mterf2, Mtfp1, Mtmr4, Mtor, Mxd1, Mxd4,
Mxi1, Myef2, Myh10, Myl12a, Mylip, Mysm1, Naa20, Naa25, Naa35, Naa38, Nacad, Nampt, Nanp, Nap1l4, Napa, Nasp, Nat10, Nbr1, Ncapg, Ncaph, Ncdn, Nck2, Ncoa1, Ncoa2, Ncoa4,
Ndor1, Drg1, Ndufa1, Ndufa11, Ndufa7, Ndufaf2, Ndufaf8, Ndufb10, Ndufs8, Nek8, Nelfe, Neurl1b, Nf2, Nfam1, Nfatc2ip, Nfatc3, Nfic, Nfkbib, Nfkbil1, Ngdn, Nherf1, Nhp2, Nicn1, Nkrf, Nktr,
Nlgn2, Nlk, Nmd3, Nme3, Nmt1, Noa1, Nol11, Nol9, Nop14, Nop58, Nopchap1, Nosip, Notch3, Noxo1, Npm1, Nprl2, Nprl3, Nptn, Nr2f1, Nr3c2, Nrarp, Nrbf2, Nrm, Nsun3, Ntaq1,
Ntn3, Nub1, Nubp2, Nucb1, Nudcd1, Nudcd2, Nudt2, Nudt21, Nudt22, Nudt6, Numb, Nup133, Nup153, Nup37, Nup58, Nup62, Nxt1, Oaz1, Oaz1-ps, Ocrl, Ofd1, Ogfod1, Ogfrl1, Ogt, Oprl1,
Optc, Orc6, ORF61, Ormdl2, Ormdl3, Os9, Osbp, Osbpl2, Otulin, Otx2os1, Pabpn1, Pacsin1, Paf1, Pafah1b1, Paip2b, Pals1, Pard6g, Parpbp, Parvg, Pbld2, Pbx2, Pcbp1, Pcf11, Pcid2, Pcmtd1,
Pcnt, Pcnx3, Pcsk4, Pcsk7, Pcx, Pde6d, Pdia6, Pdp2, Pdpk1, Pdxp, Peak1, Pet100, Pex14, Pex39, Pfdn6, Pgam2, Pgd, Pgm2, Pgp, Pgpep1, Phb1, Phf12, Phf13, Phf5a, Phgdh, Phtf2,
Pibf1, Pign, Pigyl, Pik3r2, Pja2, Pkm, Plag1, Pld4, Plekha4, Plekhj1, Plin3, Plp2, Pmf1, Pnldc1, Pnpla2, Pnpla6, Poc5, Poglut2, Pogz, Poldip3, Pole, Poll, Polr1c, Polr1d, Polr2b,
Polr2d, Polr2e, Polr2l, Polr3h, Polr3k, Pop7, Pou4f1, Ppcdc, Ppfia3, Ppm1b, Ppm1g, Ppm1k, Ppp1r12a, Ppp1r14a, Ppp1r15a, Ppp1r16a, Ppp1r18, Ppp1r2, Ppp2r1a, Ppp2r5e, Ppp3ca, Ppp4r3b, Prdx1, Prdx4, Prkaca,
Prkce, Prmt1, Proca1, Prpf4, Prpf40a, Prpf8, Prr11, Prr3, Prrc2b, Prrg2, Prrt2, Psma5, Psma7, Psmb2, Psmb8, Psmb9, Psmd3, Psmd5, Psph, Pspn, Ptbp1, Pter, Ptges3, Ptgr2, Ptgs1,
Ptma, Ptms, Ptpn23, Ptpn4, Ptpn6, Ptpn9, Ptprcap, Ptpru, Ptrh1, Ptrh2, Puf60, Pum3, Pusl1, Pxmp2, Pxmp4, Qki, Qrich1, Qser1, R3hdm1, Rab10os, Rab11b, Rab26, Rab26os, Rab33b, Rab35,
Rab3a, Rab40c, Rab4b, Rab5b, Rab5c, Rab6a, Rab8b, Rabgap1, Rad23a, Ralbp1, Ralgps1, Ramac, Ramp1, Ranbp1, Rap2b, Rap2c, Rara, Rasd1, Rasgrp4, Rassf7, Rbbp7, Rbm15, Rbm26, Rbm38, Rbm39,
Rbm4b, Rbmx, Rbx1, Rc3h2, Rcc1l, Rcor1, Rcor2, Recql5, Reep6, Relch, Rere, Rfc5, Rfesd, Rfx1, Rfx5, Rgp1, Rhbdl1, Rhobtb2, Ribc1, Ric8b, Rictor, Ring1, Riok2, Ripply1, Rit1,
Rmi1, Rnf103, Rnf113a1, Rnf13, Rnf151, Rnf167, Rnf181, Rnf214, Rnf225, Rnf26, Rnf4, Rnf44, Rnf5, Rnh1, Rnpc3, Rnu12, Rp2, Rpf1, Rpl10a, Rpl12, Rpl17, Rpl23a, Rpl26, Rpl27, Rpl27a,
Rpl28, Rpl35, Rpl36, Rpl4, Rpl41, Rpl7a, Rplp1, Rpp25, Rpp38, Rprd1b, Rps11, Rps15, Rps15a, Rps19, Rps2, Rps21, Rps26, Rps28, Rps29, Rps3a1, Rps6, Rps6ka2, Rps7, Rptor, Rpusd1,
Rraga, Rrbp1, Rrp36, Rufy2, Rusc1, Ruvbl2, Rwdd4a, Rxrb, Sack1e, Samd1, Samd14, Samtor, Sap18, Sap18b, Sap30bp, Sap30l, Sapcd1, Sarnp, Sart1, Sbno1, Scamp5, Scap, Scarna13, Scd2, Scrn3,
Sdf2, Sec23ip, Sec62, Sec63, Selenoh, Selenom, Sema4c, Sephs1, Sephs2, Septin7, Sertad2, Sertad3, Sesn3, Setd1a, Setd3, Setdb1, Setdb2, Wbp4, Sf3a2, Sf3b2, Sf3b5, Sgsm2, Sh2b3, Sh3bgrl, Sh3bp5l,
Sharpin, Shc1, Shd, Shkbp1, Shprh, Siah1b, Sipa1, Sipa1l1, Sirt2, Six5, Ska2, Ska3, Skic2, Skil, Slamf6, Slc12a2, Slc15a4, Dda1, Slc25a11, Slc25a15, Slc25a17, Slc25a19, Slc25a23, Slc25a26, Slc25a28,
Slc25a4, Slc25a42, Slc25a53, Slc2a8, Slc35a4, Slc35b2, Slc35b4, Slc35e4, Slc39a7, Slc39a9, Slc41a1, Slc48a1, Slc4a1ap, Slc52a3, Slc5a3, Slc5a5, Slc5a6, Slc68a1, Slc68a2, Slco4c1, Slfn14, Slurp1, Smarcd2, Smc1a, Smc4,
Smchd1, Smcr8, Smdt1, Smg5, Smim1, Smim10l1, Smim13, Smim24, Smndc1, Smpd3, Smurf1, Smyd1, Smyd5, Snapc5, Snapin, Snhg10, Snhg3, Snhg5, Snhg8, Snhg9, Snora16a, Snora24, Snora3, Snora33, Snora43,
Snora44, Snora61, Snora62, Snora64, Snora65, Snora68, Snora70, Snora78, Snord100, Snord104, Snord12, Snord15b, Snord16a, Snord22, Snord32a, Snord33, Snord34, Snord35a, Snord35b, Snord42a, Snord42b, Snord47, Snord4a, Snord52, Snord57,
Snord58b, Snord61, Snord73a, Snord73b, Snord83b, Snord95, Snord99, Snrnp200, Snrnp70, Snrpf, Snrpg, Sntb2, Snupn, Snx22, Snx29, Snx9, Socs5, Sox12, Sp1, Spag4, Spag7, Spata33, Spc25, Spdl1, Spg11,
Spi1, Spin4, Spint2, Spmap1, Spred3, Sprtn, Spryd3, Spryd4, Spsb2, Spsb3, Sptan1, Sptlc2, Srcin1, Srebf1, Add1, Srf, Srgap2, Srm, Srp19, Srp72, Srpk3, Srpra, Srrm2, Srrt, Srsf10, Srsf2,
Srsf3, Srsf4, Srsf5, Ss18l1, Ssbp1, Ssbp4, Ssmem1, Ssr1, Ssr4, Steep1, Stip1, Stk38l, Strip1, Stt3a, Stub1, Stx4a, Stx5a, Stxbp1, Stxbp2, Stxbp4, Stxbp5, Styxl1, Sugp1, Sumf2, Supt16,
Supt5, Supt6, Supt7l, Surf1, Surf2, Susd2, Susd6, Suv39h1, Sv2a, Swsap1, Syn1, Syt11, Syvn1, Tab2, Tab3, Tacc3, Taf11, Taf7, Taf8, Taok1, Tap1, Tap2, Tapbp, Tardbp, Tas1r1,
Tas1r3, Tbc1d22b, Tbc1d24, Tbcc, Tbcd, Tbkbp1, Tbl1x, Tbl1xr1, Tbl3, Tcam1, Tcerg1, Tcf25, Tcf3, Tdp2, Tedc2, Tektip1, Tent2, Tepsin, Tesk2, Tex54, Tex9, Tfb1m, Tfcp2, Tfe3, Tgif1,
Tgif2, Thada, Thap1, Thap11, Thap2, Thap7, Thoc1, Thoc6, Thtpa, Thy1, Tifa, Timm13, Timm17a, Tipin, Tlcd1, Tle3, Tle5, Tlk2, Tmbim6, Tmco1, Tmem107, Tmem116, Tmem120a, Tmem126a, Tmem127,
Tmem129, Tmem134, Tmem18, Tmem183a, Tmem202, Tmem203, Tmem209, Tmem217, Tmem218, Tmem231, Tmem250, Tmem38b, Tmem60, Tmem63b, Tmem79, Tmem88, Tmem94, Tmem95, Tmem97, Tmtc4, Tmx2, Tnfaip1, Tnfrsf4, Tnfsf9, Tnnt1,
Tnpo1, Tnrc6b, Tob1, Togaram1, Tom1, Tom1l2, Tomm40, Top2a, Top2b, Top3a, Topors, Tpcn1, Tpp1, Tpr, Tprg1l, Tprn, Traf2, Traf4, Traf7, Trafd1, Trap1a, Trappc1, Trappc11, Trappc2, Treml2,
Trerf1, Trim24, Trim26, Trim28, Trim45, Triobp, Trip10, Trip12, Trip4, Trmt2a, Troap, Trp53, Trp53bp1, Trp53cor1, Trpt1, Tsc1, Tspan31, Tspan4, Tspoap1, Tspyl1, Tspyl2, Tsr1, Tssk5, Ttbk2, Ttc1,
Ttc14, Ttc16, Ttc23, Ttc32, Ttc36, Ttc9c, Ttll9, Ttyh2, Tuba8, Tubgcp5, Tulp3, Tusc2, Tut4, Twnk, Txlng, Txndc9, Tyk2, Tyw5, Tzmp1, U05342, Ubac1, Ubald2, Ubb, Ube2c, Ube2d2a,
Ube2d3, Ube2g1, Ube2h, Ube2i, Ube2l3, Ube2t, Ube2v1, Ube3a, Ubp1, Ubr2, Ubr3, Ubr5, Ubxn11, Ubxn6, Uckl1, Ufd1, Ufsp1, Ugp2, Uhrf2, Unc93b1, Ung, Upf3a, Upf3b, Usp47, Usp49,
Usp5, Usp53, Usp9x, Utp11, Utp18, Vamp8, Vav1, Vcp, Vdac3, Vegfa, Vmac, Vmp1, Vps35, Vps37c, Vps4b, Vps51, Vsir, Wapl, Washc3, Wbp1, Wbp11, Wbp1l, Wdr26, Wdr27, Wdr38,
Wdr44, Wdr46, Wdr5b, Wdr6, Wdr73, Wdr77, Wfikkn1, Wiz, Wnk1, Wnk4, Wrap53, Wrnip1, Wtap, Xab2, Xlr3b, Xpc, Xpo1, Xrcc3, Yipf3, Yipf4, Yju2, Yju2b, Yod1, Ypel2, Ypel5,
Yy1, Zbtb2, Zbtb22, Zbtb26, Zbtb3, Zbtb40, Zbtb5, Zbtb7a, Zbtb9, Zc2hc1a, Zc3h10, Zc3h6, Zdhhc17, Zdhhc9, Zfand5, Zfas1, Zfc3h1, Zfp1006, Zfp101, Zfp120, Zfp160, Zfp174, Zfp217, Zfp219, Zfp260,
Zfp275, Zfp317, Zfp346, Zfp385a, Zfp386, Zfp40, Zfp414, Zfp446, Zfp455, Zfp467, Zfp472, Zfp512b, Zfp513, Zfp53, Zfp54, Zfp566, Zfp579, Zfp672, Zfp687, Zfp689, Zfp691, Zfp740, Zfp768, Zfp81, Zfp869,
Zfp91, Zfp935, Zfp940, Zfp945, Zfp952, Zfp959, Zfp961, Zfp971, Zfta, Zfyve21, Zhx1, Zmym3, Znfx1, Zranb3, Sp2, Zrsr2-ps1, Zscan2, Zswim3, Zswim4, Zwilch, Zzz3

Gene list: CHD2 MEL cell line mm9
